# Mouse Motor Cortex-cross-species cluster-Layer 5 Glutamatergic Neuron, Extratelencephalon-Projecting 2

Organism: Mus musculus
Source: Enrichr library Azimuth 2023
Set type: marker genes of a cell type
Resource: https://azimuth.hubmapconsortium.org/

Genes (9):
Erg, Trpc7, Tshz2, Gm2164, Lgr5, GM26883, Vwc2l, Col8a1, Slc26a4
